Organism: Homo sapiens
Source: miEAA, miRPathDB WikiPathways mature

microRNAs (10):
hsa-miR-1233-5p, hsa-miR-34c-5p, hsa-miR-4253, hsa-miR-4499, hsa-miR-4667-5p, hsa-miR-4700-5p, hsa-miR-582-3p, hsa-miR-6778-5p, hsa-miR-6862-5p, hsa-miR-8089

microRNA set: GPCRs Class C Metabotropic glutamate pheromone
